Organism: Homo sapiens
Source: Human Phenotype Ontology gene annotations

Genes with this phenotype in their diseases (7):
- B2M (beta-2-microglobulin): Variant ABeta2M amyloidosis (ORPHA:314652, occasional)
- CD46 (CD46 molecule): HELLP syndrome (ORPHA:244242, occasional)
- CFH (complement factor H): HELLP syndrome (ORPHA:244242, occasional)
- CFI (complement factor I): HELLP syndrome (ORPHA:244242, occasional)
- HELLPAR (HELLP associated long non-coding RNA): HELLP syndrome (ORPHA:244242, occasional)
- PMP22 (peripheral myelin protein 22): Charcot-Marie-Tooth disease type 1A (ORPHA:101081, occasional)
- TONSL (tonsoku like, DNA repair protein): SPONASTRIME dysplasia (ORPHA:93357, occasional)

Phenotype: Shoulder pain
An unpleasant sensation characterized by physical discomfort (such as pricking, throbbing, or aching) localized to the shoulder.
Identifier: HP:0030834
Parent terms: is a Pain
